# MP:0003566 abnormal cell adhesion

Organism: Mus musculus
Source: Enrichr library MGI Mammalian Phenotype 2017
Set type: genes associated with a phenotype

Genes (49):
- Por (cytochrome p450 oxidoreductase)
- Bcl2 (B cell leukemia/lymphoma 2)
- Brca1 (breast cancer 1, early onset)
- Calr (calreticulin)
- Cln3 (CLN3 lysosomal/endosomal transmembrane protein, battenin)
- Col13a1 (collagen, type XIII, alpha 1)
- Coro7 (coronin 7)
- Cripto (cripto, EGF-CFC family member)
- Daam1 (dishevelled associated activator of morphogenesis 1)
- Dlc1 (deleted in liver cancer 1)
- Dnm1l (dynamin 1-like)
- Dsg3 (desmoglein 3)
- Fermt2 (fermitin family member 2)
- Flnb (filamin, beta)
- Gmnn (geminin)
- Itga11 (integrin alpha 11)
- Itga2 (integrin alpha 2)
- Itga2b (integrin alpha 2b)
- Itga8 (integrin alpha 8)
- Itgam (integrin alpha M)
- Itgb1 (integrin beta 1 (fibronectin receptor beta))
- Itgb3 (integrin beta 3)
- Mfge8 (milk fat globule EGF and factor V/VIII domain containing)
- Mrtfb (myocardin related transcription factor B)
- Mtss1 (MTSS I-BAR domain containing 1)
- Myh11 (myosin, heavy polypeptide 11, smooth muscle)
- Myh9 (myosin, heavy polypeptide 9, non-muscle)
- Myo1f (myosin IF)
- Nckipsd (NCK interacting protein with SH3 domain)
- Pak4 (p21 (RAC1) activated kinase 4)
- Palld (palladin, cytoskeletal associated protein)
- Pax5 (paired box 5)
- Pomt2 (protein-O-mannosyltransferase 2)
- Postn (periostin, osteoblast specific factor)
- Ptpra (protein tyrosine phosphatase receptor type A)
- Tns1 (tensin 1)
- Rapgef1 (Rap guanine nucleotide exchange factor (GEF) 1)
- Rapgef2 (Rap guanine nucleotide exchange factor (GEF) 2)
- Rapgef6 (Rap guanine nucleotide exchange factor (GEF) 6)
- Rhob (ras homolog family member B)
- Sdc4 (syndecan 4)
- Serpinb5 (serine (or cysteine) peptidase inhibitor, clade B, member 5)
- Shc1 (src homology 2 domain-containing transforming protein C1)
- Slit2 (slit guidance ligand 2)
- Ston1 (stonin 1)
- Tgm2 (transglutaminase 2, C polypeptide)
- Vezt (vezatin, adherens junctions transmembrane protein)
- Wfdc1 (WAP four-disulfide core domain 1)
- Zyx (zyxin)
